Organism: Homo sapiens
Source: Harmonizome dataset Pathway Commons Protein-Protein Interactions
Set type: interacting protein
Association: protein-protein associations from low-throughput or high-throughput protein-protein interaction data
Measurement: association by data aggregation

Genes (34):
H2BC3, H2BC5, H2AC14, H2BC11, H2AC19, H3-4, H2BC12L, H2BC1, BCR, H2AC7, CTNNB1, SS18L1, H2AC4, H4C6, H2BC15, H3C2, H2AZ1, H2AC6, H2BC13, H2AC20, H2AB1, H2BC17, H3-3A, H2BC14, UBC,
H2BC21, RUNX3, H2AX, H2BC7, H2BC12, H3C15, H2BC26, DAZAP2, H2BC9

Set: TCF7
transcription factor 7 (T-cell specific, HMG-box). The protein encoded by this gene is a transcriptional activator that plays an important role in lymphocyte differentiation. This gene is expressed predominantly in T-cells. The encoded protein can bind an enhancer element and activate the CD3E gene, and it also may repress the CTNNB1 and TCF7L2 genes through a feedback mechanism. Several transcript variants encoding different isoforms have been found for this gene. [provided by RefSeq, Oct 2011] (NCBI Entrez Gene Database, 6932)
Link: http://www.ncbi.nlm.nih.gov/gene/6932
